Cell type: Cancer stem cell, Undefined, Chondrosarcoma
Species: Homo sapiens
Database: CellMarker 2.0
Papers: Nestin as a marker of cancer stem cells. Cancer science 2015 (PMID 25940879)
Tissue: Undefined
Condition: Chondrosarcoma

Marker genes (5):
- NANOG (Nanog homeobox): review (PMID 25940879)
- Nestin: review (PMID 25940879)
- POU5F1 (POU class 5 homeobox 1): review (PMID 25940879)
- PROM1 (prominin 1): reported as CD133; review (PMID 25940879)
- SOX2 (SRY-box transcription factor 2): review (PMID 25940879)
